Organism: Saccharomyces cerevisiae S288C
Source: Saccharomyces Genome Database phenotype annotations

Genes whose perturbation gives this phenotype (11):
- CDC19 (pyruvate kinase CDC19): conditional, classical genetics, elevated temperature (36°C) PMID:17248617
- CDC25 (Ras family guanine nucleotide exchange factor CDC25): conditional, classical genetics, elevated temperature (36°C) PMID:17248617
- CMD1 (calmodulin): conditional, classical genetics PMID:8310294
- BEM4 (Bem4p): null, classical genetics, elevated temperature (37°C), large, round, unbudded arrest in 80% of cells; 20% are multinucleate PMID:8754839
- BEM1 (phosphatidylinositol-3-phosphate-binding protein BEM1): conditional, classical genetics, permissive temperature (23°C), large unbudded, multinucleate cells; possible bud emergence defect PMID:1996092
- CDC24 (Rho family guanine nucleotide exchange factor CDC24): conditional, classical genetics, elevated temperature (36°C), multinucleate PMID:17248617
- BEM2 (GTPase-activating protein BEM2): null, classical genetics, elevated temperature (36°C), large unbudded, multinucleate cells; possible bud-site assembly or bud growth defect PMID:7962098; conditional, classical genetics, permissive temperature (23°C), large unbudded, multinucleate cells; possible bud emergence defect PMID:1996092
- CDC42 (Rho family GTPase CDC42): conditional, homozygous diploid, elevated temperature (36°C) PMID:2195038
- CDC1 (putative lipid phosphatase CDC1): conditional, classical genetics, elevated temperature (36°C) PMID:17248617
- SEC7 (Arf family guanine nucleotide exchange factor SEC7): repressible, classical genetics, YPD | synchronized by elutriation, complete block of bud emergence in elutriated G1 phase cells released into rich media PMID:34713806
- CDC43 (protein geranylgeranyltransferase type I subunit CDC43): conditional, homozygous diploid, elevated temperature (36°C) PMID:2195038

Phenotype: budding: absent
The formation of a bud, which develops into a daughter cell during asexual reproduction.
